Organism: Xenopus laevis
Source: Gene Ontology annotations
Aspect: molecular function
Evidence codes: IEA electronic annotation

Genes annotated directly (2):
- gmppb.L (GDP-mannose pyrophosphorylase B L homeolog): enables, IEA
- gmppb.S (GDP-mannose pyrophosphorylase B S homeolog): enables, IEA

GO term: mannose-1-phosphate guanylyltransferase (GTP) activity
Catalysis of the reaction: alpha-D-mannose 1-phosphate + GTP = diphosphate + GDP-alpha-D-mannose.
Identifier: GO:0004475
Synonyms: GTP:mannose-1-phosphate guanylyltransferase activity
Parent terms: is a guanylyltransferase activity
